RNA stem-loop binding
Caenorhabditis elegans, Gene Ontology annotations

Binding to a stem-loop in an RNA molecule. An RNA stem-loop is a secondary RNA structure consisting of a double-stranded RNA (dsRNA) stem and a terminal loop.

Identifier: GO:0035613
Synonyms: RNA hairpin binding; RNA hairpin loop binding
Parent terms: is a RNA binding
Aspect: molecular function
Evidence codes: IBA biological aspect of ancestor

Genes annotated directly (1):
- rle-1 (Regulation of longevity by E3 ubiquitin-protein ligase): enables, IBA
